female gonad development (GO:0008585)
Drosophila melanogaster, FlyEnrichr library GO Biological Process 2018

Set type: genes annotated to a Gene Ontology biological process

Genes (13):
- ct (cut)
- Brca2 (BRCA2, DNA repair associated)
- fz2 (frizzled 2)
- tj (traffic jam)
- hyd (hyperplastic discs)
- inaC (inactivation no afterpotential C)
- tsr (twinstar)
- Nup107 (Nucleoporin 107kD)
- Hrb87F (Heterogeneous nuclear ribonucleoprotein at 87F)
- InR (Insulin-like receptor)
- Wnt4 (Wnt oncogene analog 4)
- dsh (dishevelled)
- bab2 (bric a brac 2)
